# female breast cancer

Organism: Homo sapiens
Source: Alliance of Genome Resources disease annotations
Evidence codes: IAGP association of genotype and phenotype; IEP expression pattern

A breast cancer that develops from breast tissue in females.

Associated genes (8):
- ATM (ATM serine/threonine kinase): implicated, IAGP PMID:30303537
- CHEK2 (checkpoint kinase 2): implicated, IAGP PMID:30303537
- CTCF (CCCTC-binding factor): marker, IEP PMID:32435142 | implicated, IAGP PMID:32435142
- FANCI (FA complementation group I): implicated, IAGP PMID:30303537
- MAST1 (microtubule associated serine/threonine kinase 1): implicated, IAGP PMID:30303537
- PALB2 (partner and localizer of BRCA2): implicated, IAGP PMID:30303537
- POLH (DNA polymerase eta): implicated, IAGP PMID:30303537
- RTEL1 (regulator of telomere elongation helicase 1): implicated, IAGP PMID:30303537

Further genes annotated to more specific terms (1):
FGFR2

Identifier: DOID:0050671
Parent terms: is a breast cancer
Child terms with annotated genes: female breast carcinoma (1)
